Organism: Caenorhabditis elegans
Source: Gene Ontology annotations
Aspect: biological process
Evidence codes: IBA biological aspect of ancestor; IDA direct assay

Genes annotated directly (1):
- unc-10 (Rab-3-interacting molecule unc-10): involved in, IDA PMID:11559854; IBA

Genes annotated directly: involved in, IBA (4):
aex-4, ric-4, snap-29, unc-13

GO term: synaptic vesicle priming
A process that converts synaptic vesicles to a state of competence for calcium triggered fusion with the active zone membrane by bringing the two membranes into very close proximity. Priming typically (but not always) occurs after docking (Jahn and Fasshauer, 2012). Primed vesicles are also capable of spontaneously fusing with the active zone membrane.
Identifier: GO:0016082
Parent terms: is a protein-containing complex assembly; is a exocytic process; part of synaptic vesicle exocytosis
